Gene class: Elevated expression in Granulosa cells (cell type)
Species: Homo sapiens
Database: Human Protein Atlas

Genes (218):
- FAM153A: (cell type enhanced, 94.9 nCPM)
- TNMD: (cell type enhanced, 2.4 nCPM)
- SLC7A3 (solute carrier family 7 member 3): (cell type enhanced, 2.4 nCPM)
- TCEAL9: (cell type enhanced, 466.3 nCPM)
- HEYL: (cell type enhanced, 77.0 nCPM)
- CFHR1: (group enriched, 50.3 nCPM)
- EGR4: (cell type enhanced, 58.4 nCPM)
- CLEC4M: (cell type enhanced, 26.8 nCPM)
- DCHS1: (cell type enhanced, 12.2 nCPM)
- LRRC17: (cell type enhanced, 72.2 nCPM)
- UBXN8: (cell type enhanced, 364.9 nCPM)
- B4GAT1: (cell type enhanced, 56.0 nCPM)
- GPR63 (G protein-coupled receptor 63): (cell type enhanced, 67.3 nCPM)
- ATRNL1 (attractin like 1): (cell type enhanced, 403.1 nCPM)
- ANGPTL6: (cell type enhanced, 15.4 nCPM)
- RHOXF1: (cell type enhanced, 69.7 nCPM)
- DAND5: (cell type enhanced, 21.1 nCPM)
- TMSB15A: (cell type enhanced, 24.3 nCPM)
- SPRR2F: (group enriched, 1441.1 nCPM)
- ING2: (cell type enhanced, 159.0 nCPM)
- ERFL: (cell type enhanced, 2.4 nCPM)
- FZD9 (frizzled class receptor 9): (cell type enhanced, 4.1 nCPM)
- WASF3: (cell type enhanced, 195.4 nCPM)
- MGARP (mitochondria localized glutamic acid rich protein): (cell type enhanced, 77.9 nCPM)
- OBP2B: (cell type enhanced, 6.5 nCPM)
- LIMS2 (LIM zinc finger domain containing 2): (cell type enhanced, 103.8 nCPM)
- PROCR: (cell type enhanced, 177.6 nCPM)
- GPC5: (cell type enhanced, 1289.5 nCPM)
- LAMP5: (cell type enhanced, 142.7 nCPM)
- CLEC18C: (cell type enhanced, 5.7 nCPM)
- STMN1: (cell type enhanced, 978.1 nCPM)
- DRC9: (cell type enhanced, 454.2 nCPM)
- IFI44L: (cell type enhanced, 105.4 nCPM)
- PRMT9: (cell type enhanced, 194.6 nCPM)
- MEX3A: (cell type enhanced, 22.7 nCPM)
- ERG28 (ergosterol biosynthesis 28 homolog): (cell type enhanced, 204.4 nCPM)
- EPN3: (cell type enhanced, 33.3 nCPM)
- SLC2A7 (solute carrier family 2 member 7): (cell type enhanced, 5.7 nCPM)
- TMEM97 (transmembrane protein 97): (cell type enhanced, 127.3 nCPM)
- WIPF3: (cell type enhanced, 597.7 nCPM)
- HEY1: (cell type enhanced, 35.7 nCPM)
- FOXL2NB: (cell type enhanced, 24.3 nCPM)
- BEX3: (cell type enhanced, 886.4 nCPM)
- ACOXL: (cell type enhanced, 293.6 nCPM)
- TRANK1: (cell type enhanced, 135.4 nCPM)
- ENSG00000272822: (cell type enhanced, 97.3 nCPM)
- HES1: (cell type enhanced, 1612.3 nCPM)
- MAGED2: (cell type enhanced, 752.6 nCPM)
- TNNI3: (group enriched, 866.1 nCPM)
- SSTR3 (somatostatin receptor 3): (cell type enhanced, 6.5 nCPM)
- MAMSTR: (cell type enhanced, 57.6 nCPM)
- IFI27L1 (interferon alpha inducible protein 27 like 1): (cell type enhanced, 158.1 nCPM)
- ZNF98: (cell type enhanced, 197.9 nCPM)
- WFIKKN2: (cell type enhanced, 6.5 nCPM)
- DHH: (group enriched, 95.7 nCPM)
- NSG1: (cell type enhanced, 167.9 nCPM)
- MFAP2 (microfibril associated protein 2): (cell type enhanced, 2.4 nCPM)
- TCEAL2: (cell type enhanced, 182.5 nCPM)
- S1PR1: (cell type enhanced, 22.7 nCPM)
- SEMA6C: (cell type enhanced, 40.5 nCPM)
- GPX7: (cell type enhanced, 34.9 nCPM)
- PHEX: (cell type enhanced, 43.0 nCPM)
- WNT6: (cell type enhanced, 190.6 nCPM)
- PPP1R13L: (cell type enhanced, 158.1 nCPM)
- SLC44A5 (solute carrier family 44 member 5): (cell type enhanced, 271.7 nCPM)
- RHEBL1 (RHEB like 1): (cell type enhanced, 39.7 nCPM)
- CTXND2: (cell type enhanced, 4.1 nCPM)
- GATA4 (GATA binding protein 4): (cell type enhanced, 30.0 nCPM)
- BEX5: (cell type enhanced, 77.9 nCPM)
- CCBE1: (cell type enhanced, 206.0 nCPM)
- AKR1B15: (cell type enhanced, 3.2 nCPM)
- OR51I2: (cell type enhanced, 1.6 nCPM)
- PGM1: (cell type enhanced, 219.0 nCPM)
- PABPC5: (cell type enhanced, 9.7 nCPM)
- PABIR3: (cell type enhanced, 111.9 nCPM)
- MYO10: (cell type enhanced, 665.0 nCPM)
- CHST8: (cell type enhanced, 66.5 nCPM)
- CKS2: (cell type enhanced, 440.4 nCPM)
- GAS6: (cell type enhanced, 304.9 nCPM)
- SRPX: (cell type enhanced, 94.1 nCPM)
- COL2A1: (cell type enhanced, 19.5 nCPM)
- SULT1C4: (cell type enhanced, 34.1 nCPM)
- ZNF611: (cell type enhanced, 150.0 nCPM)
- NICOL1: (cell type enhanced, 630.1 nCPM)
- GRXCR1 (glutaredoxin and cysteine rich domain containing 1): (group enriched, 29.2 nCPM)
- GUCY1A2: (cell type enhanced, 257.9 nCPM)
- ARMCX5-GPRASP2: (cell type enhanced, 4.9 nCPM)
- EMX2: (cell type enhanced, 459.0 nCPM)
- ZNF275: (cell type enhanced, 56.0 nCPM)
- RASL12: (cell type enhanced, 51.9 nCPM)
- CYSLTR2: (cell type enhanced, 31.6 nCPM)
- COL14A1: (cell type enhanced, 146.8 nCPM)
- ALKAL2: (cell type enhanced, 75.4 nCPM)
- CDH3: (cell type enhanced, 350.3 nCPM)
- TCEA3: (cell type enhanced, 157.3 nCPM)
- DPF3: (cell type enhanced, 200.3 nCPM)
- PHF6: (cell type enhanced, 133.0 nCPM)
- CHRM3: (cell type enhanced, 429.8 nCPM)
- PRR15: (cell type enhanced, 115.2 nCPM)
- OR8D4: (cell type enhanced, 25.1 nCPM)
- ENSG00000267173: (cell type enhanced, 1.6 nCPM)
- NLRP8: (cell type enhanced, 1.6 nCPM)
- MACROH2A2: (cell type enhanced, 93.3 nCPM)
- KLHDC8A: (cell type enhanced, 73.8 nCPM)
- DNAJC27: (cell type enhanced, 128.1 nCPM)
- ACSM3: (cell type enhanced, 1620.4 nCPM)
- ELAVL2 (ELAV like RNA binding protein 2): (cell type enhanced, 63.3 nCPM)
- ROBO3: (cell type enhanced, 35.7 nCPM)
- INHA (inhibin subunit alpha): (cell type enhanced, 248.2 nCPM)
- IL20: (group enriched, 21.9 nCPM)
- GAGE10 (G antigen 10): (cell type enhanced, 5.7 nCPM)
- PDZRN4: (cell type enhanced, 279.0 nCPM)
- MARCKSL1: (cell type enhanced, 862.9 nCPM)
- CCKBR: (group enriched, 72.2 nCPM)
- FMO1: (cell type enhanced, 25.1 nCPM)
- GREB1: (cell type enhanced, 283.8 nCPM)
- PPP1R14A: (cell type enhanced, 265.2 nCPM)
- CHRD: (cell type enhanced, 12.2 nCPM)
- GDF3: (group enriched, 4.9 nCPM)
- MDK: (cell type enhanced, 1095.7 nCPM)
- CENPVL3: (cell type enhanced, 1.6 nCPM)
- RIMS4: (cell type enhanced, 76.2 nCPM)
- TGIF2-RAB5IF: (cell type enhanced, 14.6 nCPM)
- CCDC184: (cell type enhanced, 41.4 nCPM)
- SLC17A8: (cell type enhanced, 7.3 nCPM)
- PLAAT3: (cell type enhanced, 489.0 nCPM)
- WT1: (cell type enhanced, 315.5 nCPM)
- DENND2A: (cell type enhanced, 278.2 nCPM)
- NOS2: (cell type enhanced, 8.1 nCPM)
- FSHR: (cell type enhanced, 132.2 nCPM)
- EFEMP2 (EGF-like fibulin extracellular matrix protein 2): (cell type enhanced, 65.7 nCPM)
- NR5A2: (cell type enhanced, 178.4 nCPM)
- FOXL2: (cell type enhanced, 142.7 nCPM)
- SULF2: (cell type enhanced, 250.6 nCPM)
- PIMREG: (cell type enhanced, 12.2 nCPM)
- SERPINE2: (cell type enhanced, 675.6 nCPM)
- BEX1: (cell type enhanced, 733.1 nCPM)
- TMPRSS9: (cell type enhanced, 33.3 nCPM)
- C22orf31: (cell type enhanced, 11.4 nCPM)
- FSCN1: (cell type enhanced, 147.6 nCPM)
- SLC2A14: (cell type enhanced, 61.6 nCPM)
- EML5: (cell type enhanced, 540.9 nCPM)
- HS3ST1: (cell type enhanced, 156.5 nCPM)
- ENC1: (cell type enhanced, 131.4 nCPM)
- ELK1: (cell type enhanced, 145.2 nCPM)
- BAMBI: (cell type enhanced, 83.5 nCPM)
- STMN3: (cell type enhanced, 76.2 nCPM)
- ZMYM3: (cell type enhanced, 41.4 nCPM)
- CCDC194: (cell type enhanced, 10.5 nCPM)
- UTF1: (cell type enhanced, 8.1 nCPM)
- FAM240C: (cell type enhanced, 1.6 nCPM)
- BUB1 (BUB1 mitotic checkpoint serine/threonine kinase): (cell type enhanced, 39.7 nCPM)
- ZNF492: (cell type enhanced, 9.7 nCPM)
- NDP: (cell type enhanced, 89.2 nCPM)
- CPZ: (cell type enhanced, 1.6 nCPM)
- CRIPTO: (cell type enhanced, 22.7 nCPM)
- EXOC3L1: (cell type enhanced, 14.6 nCPM)
- P3H4: (cell type enhanced, 44.6 nCPM)
- CKAP2: (cell type enhanced, 91.6 nCPM)
- BDNF: (cell type enhanced, 27.6 nCPM)
- AMHR2: (cell type enhanced, 142.7 nCPM)
- CCDC8: (cell type enhanced, 28.4 nCPM)
- PPP1R1A: (group enriched, 74.6 nCPM)
- ATOH7: (cell type enhanced, 1.6 nCPM)
- CD22: (cell type enhanced, 71.4 nCPM)
- BST2: (cell type enhanced, 403.1 nCPM)
- PROK1: (cell type enhanced, 160.6 nCPM)
- DPYSL3: (cell type enhanced, 449.3 nCPM)
- EPDR1: (cell type enhanced, 54.3 nCPM)
- IFI35 (interferon induced protein 35): (cell type enhanced, 84.3 nCPM)
- VWC2: (cell type enhanced, 279.8 nCPM)
- AXL: (cell type enhanced, 223.8 nCPM)
- NUDT10: (cell type enhanced, 10.5 nCPM)
- ISYNA1: (cell type enhanced, 648.8 nCPM)
- VASH1: (cell type enhanced, 62.4 nCPM)
- GATM: (group enriched, 630.1 nCPM)
- HMGA2: (cell type enhanced, 85.2 nCPM)
- FCRLB (Fc receptor like B): (cell type enhanced, 7.3 nCPM)
- GSTA1: (cell type enhanced, 579.1 nCPM)
- ATP5IF1: (cell type enhanced, 715.3 nCPM)
- FXYD6: (cell type enhanced, 3.2 nCPM)
- SYT2: (cell type enhanced, 40.5 nCPM)
- SLC25A45: (cell type enhanced, 112.7 nCPM)
- TVP23A: (cell type enhanced, 154.1 nCPM)
- C1orf141: (cell type enhanced, 87.6 nCPM)
- NR5A1: (cell type enhanced, 23.5 nCPM)
- SLC29A1: (cell type enhanced, 117.6 nCPM)
- GDF6: (cell type enhanced, 1.6 nCPM)
- DGKB: (cell type enhanced, 357.6 nCPM)
- SUSD3: (cell type enhanced, 240.1 nCPM)
- ASIP: (cell type enhanced, 38.1 nCPM)
- PRKAR2B: (cell type enhanced, 329.3 nCPM)
- AMH: (cell type enriched, 799.6 nCPM)
- CFI (complement factor I): (cell type enhanced, 13.8 nCPM)
- FST: (cell type enhanced, 76.2 nCPM)
- TCEAL6: (cell type enhanced, 38.9 nCPM)
- FKBP10: (cell type enhanced, 60.0 nCPM)
- LAPTM4A: (cell type enhanced, 1249.7 nCPM)
- LORICRIN (loricrin cornified envelope precursor protein): (cell type enhanced, 2.4 nCPM)
- FDXR: (cell type enhanced, 207.6 nCPM)
- SPHKAP: (group enriched, 130.6 nCPM)
- TRIM50: (group enriched, 44.6 nCPM)
- JCAD: (cell type enhanced, 65.7 nCPM)
- RBP1: (cell type enhanced, 1609.8 nCPM)
- HEY2 (hes related family bHLH transcription factor with YRPW motif 2): (cell type enhanced, 164.6 nCPM)
- HSD17B14 (hydroxysteroid 17-beta dehydrogenase 14): (cell type enhanced, 59.2 nCPM)
- FBN3: (cell type enhanced, 29.2 nCPM)
- IGDCC4: (cell type enhanced, 32.4 nCPM)
- CREG2: (cell type enhanced, 10.5 nCPM)
- TMEM176B (transmembrane protein 176B): (cell type enhanced, 324.4 nCPM)
- ENSG00000285585: (cell type enhanced, 6.5 nCPM)
- TCEAL7: (cell type enhanced, 51.1 nCPM)
- VSTM4: (cell type enhanced, 103.0 nCPM)
- LAMA1: (cell type enhanced, 120.8 nCPM)
- EOLA2: (cell type enhanced, 43.0 nCPM)
- SV2C: (cell type enhanced, 233.6 nCPM)
- UCP1 (uncoupling protein 1): (cell type enhanced, 2.4 nCPM)
- RHBG: (cell type enhanced, 36.5 nCPM)
